# endoplasmic reticulum tubular network

Organism: Drosophila melanogaster
Source: Gene Ontology annotations
Aspect: cellular component
Evidence codes: IBA biological aspect of ancestor; IDA direct assay; IEA electronic annotation; ISS sequence or structural similarity

A subcompartment of the endoplasmic reticulum consisting of tubules having membranes with high curvature in cross-section.

Genes annotated directly (3):
- Arl6IP1 (ADP-ribosylation factor-like 6 interacting protein 1): is active in, IDA PMID:35346366; IBA
- Lnpk (Lunapark): is active in, IBA | located in, IEA
- Rab3GAP1 (RAB3 GTPase activating protein subunit 1): located in, ISS

Genes annotated directly: is active in, IBA (4):
CG30177 CG5539 Parp16 ReepA

Further genes annotated to more specific terms (1):
- Rtnl1 (Reticulon-like1)

Identifier: GO:0071782
Synonyms: ER tubular network
Parent terms: is a endoplasmic reticulum subcompartment
Child terms with annotated genes: endoplasmic reticulum tubular network membrane (2)
